Organism: Homo sapiens
Source: miEAA, MNDR precursor

microRNAs (12):
- hsa-mir-1184-1
- hsa-mir-124-2
- hsa-mir-124-3
- hsa-mir-151a
- hsa-mir-1972-1
- hsa-mir-203a
- hsa-mir-371a
- hsa-mir-451a
- hsa-mir-486-1
- hsa-mir-509-1
- hsa-mir-663a
- hsa-mir-664a

microRNA set: Leukemia-Lymphoma Adult T-Cell
